microRNA set: core-binding factor complex
Species: Homo sapiens
Database: miEAA, miRPathDB GO Cellular component mature

microRNAs (1):
hsa-miR-130b-3p
